Cell type: B cell, Stomach, Gastric Adenocarcinoma
Species: Homo sapiens
Database: CellMarker 2.0
Cell Ontology: CL:0000236
Papers: Single-cell dissection of intratumoral heterogeneity and lineage diversity in metastatic gastric adenocarcinoma. Nature medicine 2021 (PMID 33398161) | Single-cell profiling of infiltrating B cells and tertiary lymphoid structures in the TME of gastric adenocarcinomas. Oncoimmunology 2021 (PMID 34513317)
Tissue: Stomach
Condition: Gastric Adenocarcinoma

Marker genes (5):
- CD79A (CD79a molecule): experiment (PMID 33398161, 34513317)
- J-chain: experiment (PMID 34513317)
- MS4A1 (membrane spanning 4-domains A1): experiment (PMID 33398161)
- PTPRC (protein tyrosine phosphatase receptor type C): experiment (PMID 33398161)
- CD19 (CD19 molecule): experiment (PMID 33398161)
